microRNA: hsa-miR-299-3p
Species: Homo sapiens
Database: DIANA-TarBase v9

Targets supported by HITS-CLIP (319):
AFF4, TANC2, PRRC2C, UBQLN2, FAHD2A, ABI3BP, LRP6, AHSA1, RAPGEF2, KLF9, GOLGA4, HIF1A, RGS7, DYNC1H1, CELSR2, PIKFYVE, TPT1, GRIA2, TSNAX-DISC1, VAPB, PRKCE, SLC19A3, SF3B2, PPME1, UBA1,
ZC3H12C, PAPOLG, DNTTIP1, PIGG, GAPDH, EEF1A2, TRIM32, CDCA7, PAX6, DCUN1D5, AP3B1, MSMO1, VPS50, DOCK9, SLC9A1, ARID1B, MRPL9, BCORL1, ARCN1, PIK3R4, EML1, RNF2, THOC2, CHL1, PHF20,
HIPK1, SEC24D, CD47, PDK3, HEATR1, ARIH1, DHPS, UBE3B, LRRC42, GAREM1, UBAC2, PCIF1, TRIO, GLYR1, APPBP2, LOX, PHIP, ABCF2-H2BK1, CASK, KDM5A, CNOT6L, RRN3, PTPRK, RNF217, XPO7,
IGSF8, MTPN, SLC35F6, HECTD1, HMG20A, SEC31A, KDM5B, SPTBN1, DNAJB9, NF1, RBM12, MPDZ, TENM3, CPEB4, PEG10, CRIM1, TNIK, SMARCA5, ANKRD42, SLC7A1, FBXL17, LATS1, DMD, PNRC1, RICTOR,
ADAR, FAM161A, CDH2, CEP350, ITFG1, PDSS1, SON, NLGN1, EIF3L, TRIM8, RPL10A, SEC23B, TMEM132B, SOBP, TRPV2, EPG5, ACTN4, RLF, RFC1, NLK, ASH1L, RELCH, GALNT17, RNF139, TRIB2,
FGD6, GRM1, CLASP2, XPR1, ENSG00000285589, VPS35L, CAMTA1, ZNF532, RNF146, DDX3X, OLFM1, PTK7, USP54, ENSG00000285982, SGSM3, SEPTIN2, IER2, MARCHF7, NDUFAF5, DDX10, KCNQ3, TNRC18, CHTOP, DGKB, NIF3L1,
AHCYL2, NDFIP2, THBS1, MDN1, STEAP4, GPR158, SMG7, PCNA, MGAT4B, TLN1, ABCF2, STX12, ZDHHC17, ATN1, YTHDC1, GNAQ, TNKS, ANKRD26, GFRA1, CNST, OSBPL8, KIF1A, PTPRT, IGSF9B, EEF2,
P4HTM, FNTB, EFNB2, KBTBD8, EBF1, FKBP15, SNRNP48, RAB11FIP2, UHRF2, SESN1, PPP2R2B, SIL1, MAML1, DLGAP1, KDM5C, ITGAV, SERTM1, SPART, HSPB1, ZNF384, WDR1, APBA2, PCDHGB6, PRP4K, CPNE8,
ADAMTS1, CSPG4, PIAS1, SCG2, ENSG00000284431, PRDM8, EPN1, SREK1, TET2, KALRN, ZMYM3, UTRN, ACSL3, USP48, BAZ1B, MAN2A1, CDK2AP1, ATP1B1, GABBR2, PTCH1, IGF1R, TRAM1L1, USP8, LUC7L3, RFX3,
TOP2B, PGAP1, ENSG00000289517, CHURC1-FNTB, ZFHX4, ADAM10, RORB, NR5A2, PRODH, YWHAG, CLTC, RYR1, FLNC, ZBTB18, LYSMD3, CCNT2, TSG101, TPBG, FAM171B, SOCS7, ZYX, TSNAX, USP22, KCTD12, DHX30,
EIF1AX, DICER1, DENND5A, PCM1, HECTD4, TCF4, MAPT, RUBCN, TPR, CAMK2A, C1orf56, KCNMA1, SECISBP2L, LRRTM2, TKT, KMT2C, MAP1B, PARN, DMXL2, DNM1, HSPA4L, RB1CC1, CAMK2G, SHC1, TRAPPC8,
NEUROD6, SLC6A1, PTPN9, GPHN, ABCE1, MTURN, ENTPD4, RNF44, IPO9, BSN, SETBP1, GUCY1B1, PRMT3, ZNF326, CNBP, RNF26, VAMP2, OAZ1, GFM1, DAP, MYH9, SKI, MCM4, LRRC8B, DDHD2,
C2CD5, VPS13D, TYW1, CCDC148, NFAT5, POLDIP3, XRCC6, RPL6, PKIA, DHX15, TSPAN13, KNSTRN, SLC25A32, ZNFX1, ATP2B1, ECD, NDUFS1, E2F3, ZNF562
